transcription factor tfiid complex
Homo sapiens, Harmonizome dataset COMPARTMENTS Curated Protein Localization Evidence Scores

A complex composed of TATA binding protein (TBP) and TBP associated factors (TAFs); the total mass is typically about 800 kDa. Most of the TAFs are conserved across species. In TATA-containing promoters for RNA polymerase II (Pol II), TFIID is believed to recognize at least two distinct elements, the TATA element and a downstream promoter element. TFIID is also involved in recognition of TATA-less Pol II promoters. Binding of TFIID to DNA is necessary but not sufficient for transcription initiation from most RNA polymerase II promoters. (Gene Ontology, GO_0005669)

Set type: cellular component
Association: protein-cellular component associations by integrating evidence from manual literature curation
Measurement: association by literature curation

Genes (20):
TAF9B TBP TAF9 TAF13 TAF2 TAF3 TAF4 TAF5 TAF6 TAF7 TAF12 TAF11 TAF10 TAF8 TAF1 TAF7L ERCC4 ERCC1 TAF1L TAF4B
